iron-sulfur transferase activity
Candida albicans SC5314, Gene Ontology annotations

Catalysis of the transfer of a iron-sulfur cluster from one compound (donor) to another (acceptor).

Identifier: GO:0036455
Synonyms: Fe-S transferase activity
Parent terms: is a transferase activity, transferring sulphur-containing groups
Aspect: molecular function
Evidence codes: IEA electronic annotation

Genes annotated directly (1):
- ISA1 (Fe-binding Fe/S cluster assembly protein): enables, IEA
